# Cbl/GigC iModulon

Organism: Acinetobacter baumannii AB5075
Source: iModulonDB, dataset precise139
Method: independent component analysis of an RNA expression compendium
Expression variance explained: 1.67%

Member genes:
- ABUW_0178: alkanesulfonate monooxygenase [Energy production and conversion]
- msuE (ABUW_0179): NADH-dependent fmn reductase [Function unknown]
- sbp (ABUW_0280): thiosulfate-binding protein [Inorganic ion transport and metabolism]
- cysW (ABUW_1018): sulfate ABC transporter, permease protein CysW [Inorganic ion transport and metabolism]
- cysT (ABUW_1019): sulfate ABC transporter, permease protein CysT [Post-translational modification, protein turnover,and chaperones]
- ABUW_1020: alpha/beta hydrolase fold protein [Function unknown]
- cysP (ABUW_1021): thiosulfate-binding protein [Inorganic ion transport and metabolism]
- ABUW_2123: metallo-beta-lactamase family protein [Function unknown]
- ABUW_2169: putative membrane protein [Function unknown]
- ABUW_2335: acyl-CoA dehydrogenase family protein [Lipid transport and metabolism]
- ABUW_2336: putative Acyl-CoA dehydrogenase [Lipid transport and metabolism]
- ABUW_2337: hypothetical protein [Energy production and conversion]
- tauD (ABUW_2379): taurine dioxygenase [Secondary metabolites biosynthesis, transport, and catabolism]
- tauC (ABUW_2380): taurine transport system permease protein [Inorganic ion transport and metabolism]
- tauB (ABUW_2381): taurine import ATP-binding protein [Inorganic ion transport and metabolism]
- tauA (ABUW_2382): taurine ABC transporter, periplasmic binding protein [Inorganic ion transport and metabolism]
- ABUW_2414: rhodanese domain protein [Inorganic ion transport and metabolism]
- srpH (ABUW_2415): serine acetyltransferase [Amino acid transport and metabolism]
- ABUW_2420: ABC transporter, periplasmic binding protein [Amino acid transport and metabolism]
- ABUW_2421: ABC transporter, periplasmic binding protein [Amino acid transport and metabolism]
- ABUW_2422: glutamate/aspartate ABC transporter, ATP-binding protein [Amino acid transport and metabolism]
- ABUW_2423: ArtM protein [Inorganic ion transport and metabolism]
- ABUW_2424: ABC-type amino acid transport system [Inorganic ion transport and metabolism]
- cysD (ABUW_2896): sulfate adenylyltransferase subunit 2 [Coenzyme transport and metabolism]
- ssuA1 (ABUW_3853): aliphatic sulfonates-binding protein [Inorganic ion transport and metabolism]
- ssuA2 (ABUW_3854): aliphatic sulfonates-binding protein [Inorganic ion transport and metabolism]
- ssuD (ABUW_3855): alkanesulfonate monooxygenase [Energy production and conversion]

Function: Sulfur transport and cysteine metabolism
Category: Inorganic ions
